Organism: Mus musculus
Source: Gene Ontology annotations
Aspect: molecular function
Evidence codes: IBA biological aspect of ancestor; IEA electronic annotation; ISO sequence orthology; ISS sequence or structural similarity

Genes annotated directly (1):
- Qtgal: enables, ISS; IBA; ISO; IEA

GO term: tRNA-queuosine(34) galactosyltransferase activity
Catalysis of the reaction: queuosine34 in tRNA + UDP-alpha-D-galactose = H+ + O-5''-beta-D-galactosylqueuosine34 in tRNATyr + UDP. Substrates include tRNA(Tyr) and tRNA(Asp).
Identifier: GO:0141125
Synonyms: tRNA queuosine(34) galactosyltransferase activity
Parent terms: is a UDP-galactosyltransferase activity; is a catalytic activity, acting on a tRNA
